Gene list: mitochondrial DNA copy number variant WBPhenotype:0002129
Species: Caenorhabditis elegans
Database: WormEnrichr library Phenotypes WormBase 2018
Set type: genes associated with a phenotype

Genes (13):
- pink-1 (Serine/threonine-protein kinase pink-1, mitochondrial)
- glp-1 (glp-1/Notch intracellular domain)
- rnr-2 (Ribonucleoside-diphosphate reductase small chain)
- nuo-6 (NADH dehydrogenase)
- atl-1 (Serine/threonine-protein kinase ATR;non-specific serine/threonine protein kinase)
- phb-2 (Mitochondrial prohibitin complex protein 2)
- fbxl-3 (Putative RNA-binding protein EEED8.10)
- phb-1 (Mitochondrial prohibitin complex protein 1)
- gas-1 (putative NADH dehydrogenase)
- rnr-1 (Ribonucleoside-diphosphate reductase large subunit)
- hmg-5 (HMG box-containing protein 5)
- drp-1 (Dynamin-1-like protein drp-1)
- ucp-4 (UnCoupling Protein (mitochondrial substrate carrier))
